AMP transmembrane transporter activity
Aspergillus nidulans FGSC A4, Gene Ontology annotations

Enables the transfer of AMP, adenosine monophosphate, from one side of a membrane to the other.

Identifier: GO:0080122
Synonyms: adenosine monophosphate transmembrane transporter activity
Parent terms: is a adenine nucleotide transmembrane transporter activity; is a purine ribonucleotide transmembrane transporter activity
Aspect: molecular function
Evidence codes: IBA biological aspect of ancestor

Genes annotated directly (1):
- pmp47 (putative peroxisomal membrane protein Pmp47): enables, IBA
